FOXN1 (forkhead box N1)
Homo sapiens, ChEA3 tissue library, brain

Content: genes co-expressed with the factor in samples of this tissue

Co-expressed genes (300):
TAS2R42, SPMIP7, RP11-385J1.3, SRIP2, AC000081.2, VPS4B, GDAP1, RP11-69L16.3, NFYAP1, TAF7, RP11-739N20.3, FOXO3B, BPNT2, UQCC1, FAM182B, RP11-368M16.3, RAB39B, TNKS, IQCF1, PCDHA13, NFE2L3P1, TADA2A, OR8C1P, GUSBP10, OR2A12,
TDP1, RP11-667M19.5, BNIP3P30, AL356289.1, HSPA8P7, RPL9P31, RP5-1046G13.2, DTNBP1, RPL21P104, LUM, NAA35, PABPC1P6, RP11-592H6.3, CXADRP3, LDHAP2, RAP2C, CACNG2, ECD, TRAV26-1, RUNX1T1, BOLA2P2, SAGE1, RANBP9, NDUFB5P1, MIB1,
IQCK, ZNF561, OLFM4, RP11-459A10.1, RPL7P12, RP11-350D23.4, MYG1, MEI1, CLLU1, CIB3, MRPL37, RP11-163O19.11, RP11-6L6.2, EIF2D, LGALSL, RP11-613F7.1, DNAJC4, PMM1, NFE2L3, RPL18P13, FUT3, KHDC4, SPINK1, HNF1B, MUC21,
SULT1C5P, GAPT, IL12RB2, THAP6, SLC25A14, RP11-452D2.2, IRF5P1, RPL32P29, RHOBTB1, HSPA8P1, PLA2G10, ATF1, NPIPB6, FAM3B, XDH, RP11-894J14.5, RP5-1100E15.4, RP11-269M20.1, RP11-227D13.2, PPP1R3G, RP11-391L3.5, SPMIP11, RP11-331F4.4, RP11-777B9.4, FUBP3,
RP13-130D24.1, NECTIN4, SFTPB, ARMC8, SKP1P1, TFF2, PFDN1, RAB22A, MGAT4B, SPATA31C1, TEX55, CPN2, TDRP, RP11-214O14.1, CHMP1B, TIRAP, TUB, PLA2G12A, C12orf56, RP11-577H5.5, TRABD2A, MS4A5, SETDB1, RP11-677N16.1, RRN3P2,
RAB28P5, C9, RP11-568K15.1, VBP1, GOLGA2P1, PIK3AP1, KRT8P21, PDCD10, CDK8, ZNF705B, NUP107, ZNF699, MRLN, RDH16, MCTS1, ZNF517, CTD-2547L16.3, TTLL10, RYR3, ATAT1, NOXO1, C1orf146, GP5, CDH20, XKR5,
DNPH1, MBIP, DLX2, VPS35, TRIM6, PTPRC, RP11-213G2.3, CNOT7P2, PPP1R27, USP9YP3, PCDHA11, BEAN1, EEF1A1P19, KATNBL1P3, SCML4, MAGIX, PKDREJ, AC004824.1, AC004824.2, ZNF470, AOAH, BEND2, RP11-288H12.3, RGR, TTPA,
ACTG1P11, ACTG1P2, HNRNPA1P15, PCDHGA1, CH17-39B16.1, GSTA4, STRA13, RAB40C, COMMD1, TM6SF1, PPP1R42, BCORP1, TRA2B, FUT1, CSTF1, SPATA21, EEF1A1P24, OGA, NCKAP1L, EEF1A1P4, BHMT, RNPC3, LL0XNC01-116E7.4, ZNF705G, TUT4,
YWHAQ, GABRE, C16orf54, ZSCAN4, DYNAP, CTD-2583A14.9, EGFEM1P, CARD6, FAUP1, MRFAP1L1, SEC14L6, RP11-16F15.2, CIROZ, ZSCAN5B, CTD-2349B8.1, OSGIN1, CDO1, LRMDA, PLEKHJ1, FDPSP3, PCDHA5, IAPP, MORF4L1P1, ZNF211, GSTM3,
SLC5A1, STMND1, ABCC3, BCL2L14, PSTPIP1, TMEM14A, NHP2, ZNF730, SNRPGP18, AGAP9, PCDHA1, F2RL3, MORF4L2, AC013474.4, H3P16, MTCYBP3, DOCK5, RP11-762H8.2, AC092881.1, SSR1, IGHVII-28-2, CDR2L, DUOX2, MAEL, NAV3,
ZNF823, NR5A2, AC007000.10, TRAPPC12, SLC7A9, SPATA32, ANKLE1, LINC03042, CYP8B1, GALNTL5, AGBL2, VAV1, AC005752.10, DLX5, SNTN, ARSF, KLC3, UBE2G1, PNPLA5, RP11-26H16.1, CCT6A2P, PCDHA9, FCN1, ARRDC3, CCDC9,
GIPR, FCRL2, CWF19L2, TMPRSS3, SNX6P1, INTS13, NDUFA11, OLA1P3, STX7, SLC7A7, STK31, PDE3B, THAP5, RP11-1415C14.4, NLGN4X, MAP4K1, NANOG, FMO4, RRN3P1, ZNF394, LRRD1, P3H1, AVPR1A, CELA2A, PRSS55
